Organism: Homo sapiens
Source: Harmonizome dataset DISEASES Text-mining Gene-Disease Association Evidence Scores
Set type: disease
Association: gene-disease associations from automated text-mining of biomedical literature
Measurement: association by text-mining

Genes (38):
- OR2H2 (olfactory receptor family 2 subfamily H member 2)
- SHE (Src homology 2 domain containing E)
- LTV1 (LTV1 ribosome biogenesis factor)
- CD79A (CD79a molecule)
- ARAP2 (ArfGAP with RhoGAP domain, ankyrin repeat and PH domain 2)
- CD53 (CD53 molecule)
- CD4 (CD4 molecule)
- IVD (isovaleryl-CoA dehydrogenase)
- FECH (ferrochelatase)
- AGAP3 (ArfGAP with GTPase domain, ankyrin repeat and PH domain 3)
- TPRG1L (tumor protein p63 regulated 1 like)
- RSPO1 (R-spondin 1)
- LGALS3BP (galectin 3 binding protein)
- ARRB2 (arrestin beta 2)
- HGS (hepatocyte growth factor-regulated tyrosine kinase substrate)
- ARRB1 (arrestin beta 1)
- ASPA (aspartoacylase)
- CARS1 (cysteinyl-tRNA synthetase 1)
- FCER2 (Fc epsilon receptor II)
- OR10T2 (olfactory receptor family 10 subfamily T member 2)
- ITGB2 (integrin subunit beta 2)
- HLA-DMA (major histocompatibility complex, class II, DM alpha)
- PI3 (peptidase inhibitor 3)
- SH2D1A (SH2 domain containing 1A)
- TSPO (translocator protein)
- OAT (ornithine aminotransferase)
- NAMPT (nicotinamide phosphoribosyltransferase)
- SAG (S-antigen visual arrestin)
- IDH2 (isocitrate dehydrogenase (NADP(+)) 2)
- IFNG (interferon gamma)
- COL18A1 (collagen type XVIII alpha 1 chain)
- POMC (proopiomelanocortin)
- IDH1 (isocitrate dehydrogenase (NADP(+)) 1)
- MIF (macrophage migration inhibitory factor)
- PER1 (period circadian regulator 1)
- IL5 (interleukin 5)
- EIF2AK3 (eukaryotic translation initiation factor 2 alpha kinase 3)
- ALB (albumin)

Set: strongyloidiasis
A parasitic helminthiasis infectious disease that involves infection of the intestine, lungs, skin and central nervous system with nematode Strongyloides stercoralis. (Human Disease Ontology, DOID_10955)
